Organism: Candida albicans SC5314
Source: Gene Ontology annotations
Aspect: biological process
Evidence codes: IMP mutant phenotype

Genes annotated directly (34):
- CAALFM_C601220CA (uncharacterized protein): acts upstream of or within, IMP PMID:20485517
- CHS7 (Chs7p): acts upstream of or within, IMP PMID:16079341
- CLN3 (cyclin): acts upstream of or within, IMP PMID:15643065
- DOA1 (Doa1p): acts upstream of or within, IMP PMID:17379712
- GAL10 (bifunctional UDP-glucose 4-epimerase/aldose 1-epimerase): acts upstream of or within, IMP PMID:17178245
- GPI19 (phosphatidylinositol N-acetylglucosaminyltransferase): acts upstream of or within, IMP PMID:20576690
- HOG1 (mitogen-activated protein kinase): acts upstream of or within, IMP PMID:10322006
- HOS2 (histone deacetylase): acts upstream of or within, IMP PMID:20485517; IMP PMID:20730094
- HSL1 (protein kinase): acts upstream of or within, IMP PMID:15659158
- HSP90 (Hsp90 family chaperone): acts upstream of or within, IMP PMID:22365851
- HST3 (NAD-dependent histone deacetylase): acts upstream of or within, IMP PMID:20601951
- KIN28: acts upstream of or within, IMP PMID:28501989
- PGA1 (Pga1p): acts upstream of or within, IMP PMID:20406396
- PHO81 (Pho81p): acts upstream of or within, IMP PMID:20965180
- RAD51 (recombinase): acts upstream of or within, IMP PMID:20206282
- RAD52 (recombinase): acts upstream of or within, IMP PMID:20206282
- RBD1 (Rbd1p): acts upstream of or within, IMP PMID:15701792
- RFG1 (HMG domain-containing transcriptional repressor): acts upstream of or within, IMP PMID:11259598; IMP PMID:12060662
- RFX2 (Rfx2p): acts upstream of or within, IMP PMID:19252121
- RGT1 (Rgt1p): acts upstream of or within, IMP PMID:17605131; IMP PMID:19249212
- RTT109 (H3 histone acetyltransferase): acts upstream of or within, IMP PMID:20080646
- SET3 (histone-binding protein): acts upstream of or within, IMP PMID:20485517
- SFL1 (Sfl1p): acts upstream of or within, IMP PMID:17715361
- SFL2 (Sfl2p): acts upstream of or within, IMP PMID:21205158
- SKO1 (Sko1p): acts upstream of or within, IMP PMID:20388546
- SNF1 (AMP-activated serine/threonine-protein kinase catalytic subunit): acts upstream of or within, IMP PMID:9393775
- SNT1 (Snt1p): acts upstream of or within, IMP PMID:20485517
- SPT3 (transcriptional regulator): acts upstream of or within, IMP PMID:12072450
- SSN6 (transcription regulator): acts upstream of or within, IMP PMID:12581357
- STD1 (Std1p): acts upstream of or within, IMP PMID:19249212
- TRX1 (thioredoxin): acts upstream of or within, IMP PMID:20679492
- TUP1 (chromatin-silencing transcriptional regulator): acts upstream of or within, IMP PMID:12455984; IMP PMID:12060662; IMP PMID:9204892
- TYE7 (regulatory transcription factor TYE7): acts upstream of or within, IMP PMID:21414038
- ZCF8 (Zcf8p): acts upstream of or within, IMP PMID:34781731

Further genes annotated to more specific terms (19):
- BCR1 (transcription factor BCR1)
- CAT8 (DNA-binding transcription factor)
- CRK1 (cyclin-dependent serine/threonine protein kinase)
- FGR17 (Fgr17p)
- FKH2 (forkhead family transcription factor)
- GPR1 (Gpr1p)
- HAL9 (Hal9p)
- HAP5 (Hap5p)
- HAT1 (histone acetyltransferase catalytic subunit)
- HAT2 (Hat2p)
- HOT1
- RAP1 (DNA-binding transcription factor)
- RGD1 (Rgd1p)
- RIM101 (alkaline-responsive transcriptional regulator)
- SCH9 (serine/threonine protein kinase)
- SOH1 (Soh1p)
- TPK1 (cAMP-dependent protein kinase catalytic subunit TPK1)
- WOR2 (Zn(II)2Cys6 transcription factor WOR2)
- ZCF13 (Zcf13p)

GO term: negative regulation of filamentous growth of a population of unicellular organisms
Any process that stops, prevents or reduces the frequency, rate or extent of filamentous growth of a population of unicellular organisms.
Identifier: GO:1900429
Synonyms: down regulation of filamentous growth of a population of unicellular organisms; down-regulation of filamentous growth of a population of unicellular organisms; downregulation of filamentous growth of a population of unicellular organisms
Parent terms: is a negative regulation of filamentous growth; is a regulation of filamentous growth of a population of unicellular organisms
Regulates: negatively regulates filamentous growth of a population of unicellular organisms
Child terms with annotated genes: negative regulation of growth of unicellular organism as a thread of attached cells (11); negative regulation of filamentous growth of a population of unicellular organisms in response to heat (3); negative regulation of filamentous growth of a population of unicellular organisms in response to chemical stimulus (3); negative regulation of filamentous growth of a population of unicellular organisms in response to biotic stimulus (2); negative regulation of filamentous growth of a population of unicellular organisms in response to pH (5)
